Distichiasis
Homo sapiens, DisGeNET, all sources

UMLS: C0423848
Class: Anatomical Abnormality

Score 0.1 to 0.3 (9):
- FOXC2 (forkhead box C2)
- CDH1 (cadherin 1)
- CTNND1 (catenin delta 1)
- HSPG2 (heparan sulfate proteoglycan 2)
- YARS2 (tyrosyl-tRNA synthetase 2)
- PRR12 (proline rich 12)
- PUS1 (pseudouridine synthase 1)
- TRAF7 (TNF receptor associated factor 7)
- TWIST2 (twist family bHLH transcription factor 2)

Score below 0.1, mostly text-mined (1):
FLT4
